microRNA set: epidermal growth factor receptor signaling pathway
Species: Homo sapiens
Database: miEAA, miRPathDB GO Biological process mature

microRNAs (18):
hsa-miR-105-5p, hsa-miR-429, hsa-miR-200a-3p, hsa-miR-422a, hsa-miR-29b-3p, hsa-miR-27a-5p, hsa-miR-376c-3p, hsa-miR-133b, hsa-miR-124-3p, hsa-miR-200b-3p, hsa-miR-34a-5p, hsa-miR-574-3p, hsa-miR-200c-3p, hsa-miR-155-5p, hsa-miR-324-3p, hsa-miR-3619-3p, hsa-miR-451a, hsa-miR-21-5p
